Organism: Macaca mulatta
Source: Gene Ontology annotations
Aspect: biological process
Evidence codes: IEA electronic annotation; ISS sequence or structural similarity

Genes annotated directly (3):
- IGFBP5 (insulin like growth factor binding protein 5): involved in, ISS
- AKT1 (AKT serine/threonine kinase 1): involved in, ISS
- TRIM16 (tripartite motif containing 16): involved in, IEA

Further genes annotated to more specific terms (20):
- STAT5A (signal transducer and activator of transcription 5A)
- STAT6 (signal transducer and activator of transcription 6)
- JAK1 (Janus kinase 1)
- LOC114669853
- A1BG (alpha-1-B glycoprotein)
- JAK2 (Janus kinase 2)
- TYK2 (tyrosine kinase 2)
- GHR
- PIK3R1 (phosphoinositide-3-kinase regulatory subunit 1)
- SOCS2 (suppressor of cytokine signaling 2)
- GHV
- GH1
- LOC718474
- STAT3 (signal transducer and activator of transcription 3)
- STAT5B (signal transducer and activator of transcription 5B)
- CSH3 (chorionic somatommamotropin hormone 3)
- CSH2 (chorionic somatomammotropin hormone 2)
- CSH4 (chorionic somatommamotropin hormone 4)
- IGF1 (insulin like growth factor 1)
- JAK3 (Janus kinase 3)

GO term: response to growth hormone
Any process that results in a change in state or activity of a cell or an organism (in terms of movement, secretion, enzyme production, gene expression, etc.) as a result of a growth hormone stimulus. Growth hormone is a peptide hormone that binds to the growth hormone receptor and stimulates growth.
Identifier: GO:0060416
Synonyms: response to growth hormone stimulus
Parent terms: is a response to peptide hormone
Child terms with annotated genes: cellular response to growth hormone stimulus (20)
